# cellular response to dopamine (GO:1903351)

Organism: Rattus norvegicus
Source: miEAA, GO Annotations indirect mature

microRNAs (3):
rno-miR-218a-5p, rno-miR-181a-5p, rno-miR-290
